Organism: Caenorhabditis elegans
Source: WormEnrichr library GO Biological Process AutoRIF Predicted zscore
Set type: genes predicted for the term from their co-expression with genes already linked to it

Genes (200):
dock-11, bltp-2, npp-9, hum-1, ama-1, sup-17, ssl-1, sax-2, F31F6.1, tbc-9, unc-71, rbc-2, fcho-1, mtm-3, M03C11.3, F56C9.10, par-4, Y41D4B.4, cbd-1, taf-6.2, gfat-1, sumv-1, sam-10, dgk-4, atg-9,
arid-1, ZK688.5, tlk-1, M04F3.5, lin-41, sur-2, sel-5, larp-1, egl-27, R10E4.11, dagl-2, cam-1, gld-1, Y56A3A.16, T19B4.5, snrp-200, sqv-5, slmp-1, Y59A8B.21, efa-6, fzr-1, pqn-59, snf-6, M01B12.4, rbm-26,
hcp-1, cmtr-1, puf-5, rin-1, tmem-131, cpt-1, scpr-1, plk-3, Y65A5A.2, cept-2, B0511.12, ced-3, puf-10, psme-4, fnip-2, itsn-1, sec-16A.1, let-526, mex-1, nmy-2, sas-1, cdk-12, cgh-1, T24D1.3, kin-4,
acly-2, plx-1, puf-11, C06A1.4, pipp-4P, cpg-1, mrp-4, bris-1, cnk-1, parp-1, hecd-1, vps-50, C10G11.6, gldi-2, max-2, rme-2, crml-1, cye-1, C32D5.10, nhl-2, maco-1, mcm-2, scav-2, pcf-11, bath-40,
chc-1, attf-3, zfr-1, mel-11, F53F8.5, cbp-1, lem-2, vab-1, sax-7, reps-1, D1044.6, C01F1.6, hpo-11, lat-1, scc-2, set-16, mep-1, pdzd-8, ubxn-3, luc-7L3, cip-2A, gfat-2, let-765, gsox-1, ptc-1,
pqn-20, hrpu-1, wdr-5.3, ints-1, Y50D7A.8, tsct-2, clk-2, dhhc-8, inpp-4B, F54E12.2, rskn-1, hex-3, wnk-1, par-3, T24B8.7, rig-4, pole-1, unc-34, nte-1, npp-14, Y48G1C.8, lin-36, F41H10.3, src-1, glp-1,
Y57A10A.31, Y77E11A.7, cyld-1, npp-3, uba-2, acs-4, F53C11.5, mrck-1, lin-13, cpg-2, mrp-7, tsg-101, vps-15, Y34D9A.7, M106.2, egg-2, Y51F10.3, zyg-9, pod-1, ppm-1.D, npp-7, pup-2, gld-4, F31F6.3, hrde-1,
mask-1, pis-1, gck-4, puf-3, gex-3, Y71G12B.13, pqn-87, acs-13, F33E11.3, W04A8.6, gpa-16, mtm-10, unc-40, egg-6, pygl-1, ztf-20, apr-1, tol-1, let-711, mel-28, lex-1, dab-1, srgp-1, hmp-2, rga-4

Gene list: glycoprotein biosynthetic process (GO:0009101)
